# Short chordae tendineae of the mitral valve

Organism: Homo sapiens
Source: Human Phenotype Ontology gene annotations

Abnormally short chordae tendineae of the mitral valve.

Genes with this phenotype in their diseases (2):
- FLNA (filamin A): cardiac valvular dysplasia, X-linked (OMIM:314400)
- RPS6KA3 (ribosomal protein S6 kinase A3): Coffin-Lowry syndrome (ORPHA:192, frequent)

Identifier: HP:0011580
Parent terms: is a Abnormal morphology of the chordae tendinae of the mitral valve
